ZC3H8 (zinc finger CCCH-type containing 8)
Homo sapiens, ChEA3 tissue library, cervix

Content: genes co-expressed with the factor in samples of this tissue

Co-expressed genes (300):
LSM8, ZNF556, CCDC150, TRAPPC2, CRYZL1, XPNPEP3, SAG, ZNF430, USHBP1, MITD1, CDKAL1, ZNF713, ZMYM6, ZC3H12D, REXO1L1P, SAR1B, DHODH, RSRC2, CCDC30, BKGD, HINFP, USP49, PABIR3, HYPK, AP4S1,
COPS5, FAM227A, PCBD2, ZNF554, RPP14, SENP7, RNF115, PDE6A, GTF2H2, CYP1A2, ASPA, VTI1A, C2orf81, TYW5, FAM221A, CMB9-22P13.1, VAV1, ZNF490, GTF2IRD2, KCNJ6, EML6, ZBED11, TMEM138, DDX50P1, SCLT1,
ALG11, NUP42, TMEM170A, CATSPERG, ZNF793, C3orf62, GK5, C17orf75, BCL2L14, N4BP2L2, ZNG1A, CRBN, AMD1P4, PPP5D1P, ZRANB3, GLB1L3, TMEM266, TRMT10B, LYRM7, MED28, TMEM116, THAP6, SRP19, FGD4, ZNG1E,
EXOSC1, ZNF674, ZNF714, SPN, GABPB2, RSBN1L, MPLKIP, TMEM213, FSD2, HYKK, TSLIG3C, ZNG1B, ZNF791, SLC2A5, MRPL42, CEPT1, RP5-1000K24.2, MTFMT, CMC2, RPAIN, EXOSC8, USP15, SLC7A7, IRAK1BP1, CTD-2521M24.4,
PTPN2, LINS1, C9orf85, LIPT1, FAM151B, NIBAN3, HAMP, FAM133B, KLRD1, EFCAB12, MYO9A, ZNF33A, HELB, TMEM41B, TTC7B, SLC24A4, PIGF, PTGR2, PPM1K, PDE4C, UPB1, USP8, PAAF1, OPRD1, SEPTIN14,
CCNH, LIAS, CNOT2, LRRC57, ITK, ACSM2B, ANKRD44, NPFFR1, METTL2B, LIN7C, TMEM130, XKR9, C8orf34, RCSD1, TSLIG1, ZNF121, DNTTIP2, TRIM73, TRIM13, ATP1A4, CEP43, TMEM192, ZNF843, UNC13C, GALR1,
SMIM11B, NME6, GCC2, GTPBP10, RP11-586D19.1, IGHVII-30-43, TIAL1, ZNF431, ABHD1, ZNF774, ZNF788P, MSS51, SENP5, CLEC3A, ZDHHC24, ZNF169, ZNF226, SPATA6L, SNX22, ZNF835, TCF23, PIK3C3, RNFT1, PTRH2, ZNF382,
LRTOMT, LYPD5, MCF2L2, CASP8, USP33, RPGRIP1L, SLC60A2, DZANK1, KCNV1, SPACA6, PKD1L2, CABP4, TNFRSF9, E2F5, CCDC141, MCTP1, ZNF587, GSDMB, PLA2G12A, NDUFV3, ANKRD36B, SCAPER, MRPL57, ZNF8, CLK4,
SLC51A, TMEM106A, NWD1, AP3S2, INPP5B, CALCOCO2, SPINK9, TSPAN31, CNOT4, KCNA7, CFAP107, RILPL1, CD36, RSRP1, ZNF716, FLVCR1, MAP3K8, DNAH7, RSPH3, CHORDC1, IFT25, ZNF506, ZNF283, EXPH5, CYB5R4,
ZBTB8B, KIF6, RPS6KA5, RPLP0P2, MGAT4A, CNKSR3, TMEM68, SLC60A1, CENATAC, CHST5, SLC11A1, AC111200.2, GEMIN6, TMEM220, MTPAP, ACP3, SCAND2P, LIN28A, CENPC, CA5A, CGAS, KCNG4, ZSWIM7, RP11-333E13.4, ETFBKMT,
ZNF250, UTP11, HLA-DQA1, ZBTB25, PEX26, NAIP, ATAD3C, SVOP, RP11-113I24.1, ZNF487, RAB21, GPCPD1, HSP90AB7P, SLC35E3, PTGES3L, HAUS3, ZNF26, CLCC1, BTBD19, PDCD6IPP2, PSTPIP1, TFDP2, TATDN3, ZNF706, MPPE1,
IAH1, DMC1, SLITRK5, FSAF1, TBCCD1, A1BG, ST18, RAD51C, DISP2, ZNF766, RP11-229P13.2, PLA2G4C, BCL2L15, ELMOD3, CFAP221, QTRT2, SPIB, ADAMTSL3, ASB18, ATG12, FCRL2, AGO3, CCDC82, RP11-44F14.1, RP11-820K3.3
